# CMP

Organism: Homo sapiens
Source: Harmonizome dataset MW Enzyme Metabolite Associations
Set type: metabolite
Association: protein-metabolite associations from low-throughput or high-throughput metabolomics studies
Measurement: association by data aggregation

Genes (16):
NT5C1B-RDH14, SELENOI, ST6GALNAC4, CRLS1, UCK2, CEPT1, CMPK1, UCKL1, ENTPD8, CMPK2, ST6GALNAC3, CHPT1, PGS1, UCK1, ENPP1, CDIPT

Link: https://www.kegg.jp/entry/C00055
